Organism: Homo sapiens
Source: Harmonizome dataset GeneRIF Biological Term Annotations
Set type: biological term
Association: gene-biological term associations from literature-supported statements describing functions of genes
Measurement: association by literature curation

Genes (8):
BMP7 MMP9 PTGS1 PTGS2 RYR1 TACR1 TIMP1 VEGFA

Set: patellar
